Organism: Homo sapiens
Source: miEAA, NPInter mature

microRNAs (1):
hsa-miR-296-3p

microRNA set: NONHSAG039546
